Organism: Homo sapiens
Source: DisGeNET, all sources
Class: Anatomical Abnormality

Score 0.1 to 0.3 (23):
- BIRC3 (baculoviral IAP repeat containing 3)
- COX7B (cytochrome c oxidase subunit 7B)
- EYA1 (EYA transcriptional coactivator and phosphatase 1)
- FGFR1 (fibroblast growth factor receptor 1)
- FGFR2 (fibroblast growth factor receptor 2)
- HCCS (holocytochrome c synthase)
- IGH (immunoglobulin heavy locus)
- KIF11 (kinesin family member 11)
- KRAS (KRas proto-oncogene, GTPase)
- PEX1 (peroxisomal biogenesis factor 1)
- PEX6 (peroxisomal biogenesis factor 6)
- SIX1 (SIX homeobox 1)
- TWIST1 (twist family bHLH transcription factor 1)
- BCL10 (BCL10 immune signaling adaptor)
- PTDSS1 (phosphatidylserine synthase 1)
- GJB6 (gap junction protein beta 6)
- MALT1 (MALT1 paracaspase)
- KAT6B (lysine acetyltransferase 6B)
- PHGDH (phosphoglycerate dehydrogenase)
- FOXP1 (forkhead box P1)
- PSAT1 (phosphoserine aminotransferase 1)
- MBTPS2 (membrane bound transcription factor peptidase, site 2)
- NDUFB11 (NADH:ubiquinone oxidoreductase subunit B11)

Disease: Abnormal nasolacrimal system morphology
UMLS: C4025835
